Organism: Homo sapiens
Source: DisGeNET, all sources
Class: Disease or Syndrome

Score below 0.1, mostly text-mined (72):
MYB STAC3 AKT1 MYBL2 CDK16 PGR PRKACG MAP3K14 TLK1 KLHL2 CILK1 PBK CDK15 ACACA BCL6 BMPR2 CAT CCA1 CCNB1 ADGRE5 CDC5L CKS1B CCR4 DGKG DUT
E2F1 ESR1 FAP FOXM1 FOS FOSL2 GLB1 JUN KRT16 L1CAM LDHC LMO1 MDM2 MT-CYB NFIB PDE4D PKM PTPRD ROBO1 RRM1 SIAH2 SOX11 STATH TOP2A TP53
F2RL3 PKMYT1 PTGES BMS1 MYBBP1A ZMYND11 PDE10A UBE2C FAIM2 AMACR ADGRE2 ODR4 ATP13A1 CHST8 FTO CKS1BP7 NEGR1 LIN9 STRA8 C1QL3 MIR20A MIR495

Disease: myeloblastosis
UMLS: C0679427
